Organism: Homo sapiens
Source: Enrichr library ClinVar 2025
Set type: genes associated with a disease
Resource: https://www.ncbi.nlm.nih.gov/clinvar/

Genes (12):
BRCA1, BRCA2, DICER1, HRAS, MSH2, MSH6, NF1, PMS2, PTEN, SDHA, SDHC, TP53

Gene list: RHABDOMYOSARCOMA
